# hippocampal mossy fiber expansion

Organism: Homo sapiens
Source: Gene Ontology annotations
Aspect: cellular component
Evidence codes: IEA electronic annotation

Synaptic expansion of hippocampal mossy fiber axon that makes contact with the thorny excrescences of hippocampal CA3 pyramidal cell dendrites.

Genes annotated directly (2):
- MICAL1 (microtubule associated monooxygenase, calponin and LIM domain containing 1): located in, IEA
- TNN (tenascin N): located in, IEA

Identifier: GO:1990026
Parent terms: is a terminal bouton; part of hippocampal mossy fiber
